GOMF_MOLECULAR_ADAPTOR_ACTIVITY
Mus musculus, MSigDB 2026.2.Mm, GO molecular function

molecular adaptor activity

Exact source: GO:0060090

Members (1306):
Iqcb1, Rims2, Crkl, Magi2, Armc5, Ppp2r3a, Trim30d, Lamtor1, Crisp4, Zmynd8, Apbb1ip, Stx1a, Aimp2, Cbx2, Sh2b3, Wipf1, Fmr1, Lgals3, Arpc4, Dlgap4, Sh3bgrl, Ice1, Golph3, Ncoa6, Fbxo4,
Spin2f, Tial1, Mbtd1, Traf5, Vti1a, Pramel15, Fbxo48, Npm1, Gm28171, Dok7, Ticam1, Ranbp2, Dcaf13, Pdcd6, mt-Tr, Fbxl2, Klhl32, Jade3, Traf3ip3, Sos1, Pi16, Cstpp1, Sharpin, Wnk1, Smad7,
Msl3l2, Fem1c, Card11, Dvl3, Tyrobp, Vps8, Tbc1d31, Arf6, Frs2, Gas2l1, Klhl18, Acbd3, Sem1, Rb1, mt-Tk, Pramel18, Igtp, Atg2a, Ythdf3, Ehd3, Trim5, Lin7b, Suv39h2, Snca, Atad2b,
Tnrc6a, Smad6, Cib1, Nsmaf, Dvl2, Akap10, Kmt2e, Sh2d3c, Cep57, Ccin, Rbx1, Nmnat2, Pglyrp2, Golph3l, Pex5l, Bnip1, Raph1, Tmed8, Rc3h1, Cntln, Tia1, Ssty1, Lrrc7, Drp2, Klhl41,
Klf12, Ncapg2, Vapb, Zic2, Vps35, Trim14, Sec22b, Gas6, Ythdc2, Cox7a1, Cnksr1, Lox, Dnttip1, Draxin, Dok6, Nlrp4a, Ankrd9, Poldip2, Sav1, Prpf31, mt-Tq, Sptbn4, Tnnt2, Asb18, Cdk5rap3,
Gcn1, Zswim8, Fbxo3, Wdr73, Trpc4ap, Sart3, Bag6, Ppp1r10, Actr1b, H2ax, Ythdc1, Iqgap1, Klhl38, Tdrd3, mt-Th, Sec24c, Traf6, Rpa1, Ap2m1, Ankrd13a, Spin2e, Liat1, Tnf, Nfe2l2, Mis18a,
Grb10, Bcl2, Emp2, Shc1, Fan1, Sh2d2a, Selenon, Msl3, Daxx, Zmynd11, mt-Ts2, Nipsnap2, Cdc27, Zfp36l3, Becn2, Synpo2, Sh3d19, Grb7, Card14, Gnb4, Ap1s2, Mbd1, Fyttd1, Sh3gl2, Add2,
Lbr, Ecsit, Blnk, Klhdc1, Firre, Kbtbd3, Shb, Lrrc4c, Vps39, Pls1, Wars1, Pcmtd1, Aldob, Ercc2, Klhl40, Nlrp12, Dpf2, Crisp3, Pick1, Pramel1, Wwc1, Crispld1, Dab1, Pygo1, Klhl3,
mt-Tc, Homer2, Gnb5, Kdm4a, Csde1, Cav1, Cachd1, Pramel13, Ing4, Socs2, Gab3, Stx3, Fbxl6, Ikbkg, Rapsn, Prrc2a, Apbb1, Lamtor2, Pou5f1, Phf13, Pramel40, Napa, Sike1, Zfp36, mt-Tv,
Asb9, Pramel35, Atrx, Fbxo38, Klhl9, Jarid2, Eme2, Ston2, Pex26, Col1a2, Fbxo24, Vamp1, Pramel42, Enc1, Steep1, Akap12, Emilin1, Arrdc1, Smarca5, Spin2d, Vim, Reps2, Sbf1, Serinc1, Gnb2,
Atg16l1, Mki67, Lrwd1, Zfp748, Mtmr3, Lin7c, Stx17, Wdr45b, Asb7, Suv39h1, Exoc7, Ranbp10, Hcls1, Hdac4, Bfar, Sh3glb1, Syde1, Col4a2, Lamtor3, Rab40c, Cep63, Mapk8ip3, Cux1, Uaca, Qki,
Dlgap3, Igf2bp2, Gm20914, Lat, Dlg1, Unc13b, Gpr108, Gid8, Zcwpw2, Cnp, Fbxw11, Sun2, Tmem30c, Suz12, Eps15, Ap3m1, Arrb1, Nherf2, Hcn2, Atp1b1, Psmg1, Tomm70a, Idh3b, Spsb1, Lrrk2,
Kbtbd2, Wipi1, Retreg2, Dusp19, Stx2, Hm629797, Msl2, Ddb1, Spag4, Pramel31, Psmg3, Trex2, Psmg2, Pramel14, Kif12, Ank2, Get1, Sla2, Skp2, Ehd4, Gm20821, Ehd2, Fscn2, Cdh1, Fam120a,
Atg2b, Chchd3, Nup62, Nherf1, Myo1f, Kctd13, Pramel51, Aifm1, Dcaf12, Stat3, Rab11fip3, Aph1b, Rbm47, Sp1, Lcp1, Nmd3, Crispld2, Ap1s3, Bbln, Stx5a, Colq, Brd1, Det1, Map1a, Strip1,
Gphn, Rab3a, Klhl2, Fbxl4, Fscn1, Myh9, Cpt1a, Klhl28, Zmynd10, Glipr1l2, Jchain, Arpc5, Kiss1r, Unc13a, Pold3, E2f1, Epc1, Riok3, L3mbtl2, Ing5, Rhno1, Appbp2, Pramel23, Uqcc4, Retreg1,
Pacsin2, Septin3, Tnfaip1, Chd1l, Plcb3, Elavl4, Phf1, Card9, Morc3, Gm20825, Ccdc134, Baiap2l2, Wdr45, Mcur1, Deup1, Stx18, Phf8, Sh3gl3, Cradd, Axin1, Sun1, Bex1, Prnp, Ankrd13d, Fga,
Gorab, Trabd, Crebbp, Timm29, Lin7a, Dctn1, Pramel46, Prkaa2, Sod3, Snap25, Git1, Mad2l2, Znrd2, Pxn, Klhl4, Zfp598, Septin9, Fbxo31, Prrc2b, Snap29, Ehd1, Pkp2, mt-Te, Lrrc75a, Chpf2,
Ager, Sh2d1b1, Cdca2, Adrm1, Cdyl, Rimbp2, Ap1g1, Bex2, Actn3, Fem1b, Sgk3, Dppa3, Hras, Cgas, Trim55, Fbxo28, Ank3, Thoc5, Ank1, Elavl2, Gigyf2, Spsb4, Pglyrp1, Cav3, Klhl11,
Snap47, Tma16, Sh3d21, Fbxl21, Stub1, Fbxo10, Taf7, Mlph, Klhl25, Ripk1, Zfp36l2, Ap1m2, Hdgfl2, Fbxo9, Mical3, Klhl26, Topbp1, Pramel45, Sun3, Ing1, Pde4dip, H1f2, Vps29, Bicd1, Arrdc4,
Irgm2, Egflam, Pramel11, Kctd17, Vamp4, Lalba, Ulk4, Cog3, Ap2b1, Pramel44, Sit1, Fbxo7, Gab1, Asb1, Dytn, Mlst8, Gab2, mt-Tw, Spryd3, Itsn2, Rbp2, Phf19, Septin7, Calr, Cd2ap,
Tns3, Uimc1, Ston1, Ltbp1, Fbxl22, Strn4, Septin8, Rraga, Ripk2, Myoz2, Snx17, Abi3, Mllt10, Chic2, mt-Ti, Msh6, Klhl23, Pramel16, Arhgap26, Pramel5, Gosr1, Trp53, Atp1b3, Traf3, Oog2,
Pef1, Pramel25, Cyren, Mbd3, Bicd2, Ints6l, Rag2, Ostc, Septin10, Strn, Ybx1, Eef1a1, Cplx2, Msi1, Vamp9, Top1, Sorbs1, Ercc4, Myh14, Traf2, Paqr4, Ppp2r2c, Lin28a, Fbxw7, Cox7a2l,
Vhl, Ddrgk1, Ppp1r15a, Pdzk1, Klhdc3, Hltf, Zic1, Hgs, Spin2g, Oog1, Baiap2, Klhl15, A1cf, Srrt, Zc3h18, Mroh2b, Tmem30b, Vps33a, Pramel12, Ipcef1, Pex3, Klhl30, Patl1, Il6, Syne1,
Mdc1, Wdr5, Anapc7, mt-Tf, Ap2a2, Dnmt1, Snap91, Spata2, Ints4, Scrib, Rhou, Sh2d6, Mapk8ip1, Ambra1, Pabpn1, Thumpd1, Vamp3, Gnb1, Reps1, Nlrp4b, Brpf1, Rbpms, Tpgs2, Pdzd11, Hip1,
Rb1cc1, Map2k4, Lamp2, Col4a4, Cdkn1b, Trim32, Trp53inp1, Irak1, Palm, Fbxw4, Mob4, Cdyl2, Glipr1l3, Trim24, Pan3, Nlrp4f, Dtna, Xrcc4, Igf2bp3, Hnrnpa2b1, Trim12c, Ticam2, Rapgef4, Orc4, Sun5,
Cdc16, H2az2, Map2k1, Ddx20, Sh3glb2, Shank1, Socs7, mt-Tl1, Taf1, Klhl29, Smarcd1, Chm, Pnkp, Ippk, Stx6, Hsh2d, Brd3, Itga2b, Qtrt2, Tnrc18, Abi1, Nos1ap, Tab2, Fbxw8, Xk,
Magi3, Brdt, Fgf2, Cab39, Tapbp, Napg, Dhx16, Dab2, Mbd2, Klhl20, Fbxo42, Racgap1, Nme4, Afap1, Zc3hav1, Zar1, Trp53inp2, Tollip, Klhl13, Phip, Mpp7, Pramel30, Bcl10, Sh3gl1, Aph1c,
Glipr2, Ing2, Stap1, Tmem81, Fzr1, Nubp1, mt-Ts1, Krtcap2, Traf4, Lrrc49, Sh2b1, Vti1b, Nfatc2, Wnk3, Stap2, Cd53, Pex5, mt-Td, Pcbp2, Sash1, Jade1, Arrdc2, Akirin2, Nlrp4c, Keap1,
Tirap, Lamtor4, Tex16, Sec16b, Pclaf, Pramel47, Gm20830, Mapre2, Mtmr4, Akap6, Smim26, Pmp22, Dtnb, Insc, Ccdc38, Gm20918, Cnksr3, Skp1, Stx16, Irak2, Dhfr, Stx11, Cxxc1, Pycard, Yeats4,
Rufy1, Rragc, Ubr4, Dmd, Klhl12, Arpc5l, Erg28, Rhobtb2, Vcl, Setdb1, Klhdc10, Ube2z, Nefl, Actn2, Sec16a, Cbx7, Fnta, Rad50, Cdh5, Ap1s1, Glipr1l1, Saysd1, Hpf1, Rnf169, Ppp2r2a,
Pex1, Asb11, Cd247, Dgcr8, Akap9, Epc2, Ar, Sppl2c, Gm21854, Rad54b, Irgq, Pls3, Hspg2, Nmnat1, Arrdc5, Phf2, Ofd1, Tcap, Gnb3, Atp1b2, Tonsl, Stra6, Septin2, Mecp2, Glyr1,
Utrn, Gan, Cep112, Otud4, Gm21118, Kras, Axin2, Tprg1l, Vcp, Ppp2r2b, mt-Tt, Mtf2, Bank1, Pwp1, Telo2, Grb14, Ddx4, Brd2, Trim28, Adgrl3, Elavl1, Bet1, Septin11, Jag1, Dync1li1,
Bloc1s6, Fis1, Pwwp2a, G3bp2, Oog3, Kir3dl1, Tmem30a, Brd9, Frmd4a, Map2k2, Gngt1, mt-Tl2, Phf14, R3hdml, Cdc20, Zfp1005, Prdx4, Paxx, Crk, Ythdf2, Napb, C1qbp, Hcst, Hcfc1, Cnot1,
Amer2, Cacybp, Spata18, Stx1b, Fus, Tmem70, Trp53bp1, Chpf, Tmco3, Aaas, Wipi2, Sgta, Dok3, Ap2a1, Asb14, Elof1, Zfp618, Ezh1, Pfdn2, Ifi27, Dab2ip, Spocd1, Ppp1r9b, Thap7, Hnrnpc,
L3mbtl1, Slmap, Phax, Cbx4, Snapin, Aph1a, Tjp2, Insm1, Ap4m1, Tax1bp1, Gatad2a, Sqstm1, Ints6, Nup153, Gramd2a, Vamp8, Klhl10, Srsf3, Ubqln2, Gm21812, Nelfa, Snx27, Sh2b2, Gm21310, Klhl35,
Brd4, Jade2, Septin6, Prpf6, Fbxl17, Fbxo22, Fkbp5, Gm20834, Ifnar1, Mterf4, Cidec, Igf2bp1, Baz2a, Trdn, Apbb2, Capn3, Clec18a, Nkd2, Commd1, Syne2, Ep300, Shank3, Fem1al, Trim30a, Pih1d1,
Dok4, Afdn, Psmd4, Mllt3, Klhl24, Nlrp3, Ivns1abp, Mapkap1, Caprin1, Taf3, Nipsnap3a, Pi15, Pcnt, Tasor2, Rragd, Ecpas, Bag3, Dnajc2, Nlrp1b, Slc35d3, Kir3dl2, Pramel20, Arrb2, Tab1, Txnip,
Mrps36, Fbxo32, Stxbp1, Cideb, Dtx3l, Nherf4, Lcp2, Ddx3x, Acad9, Stx8, Letmd1, Irs2, Faf2, Prima1, Morn3, Gfi1, Rab40b, Spin1, Klhl7, Ercc6, Spin2c, Vps11, Iffo1, Vps18, Tasor,
Cox7a2, Acp3, Klhl17, Kbtbd8, Fbxo11, Syt1, Amer3, Glipr1, Klhl1, Wdr59, Nme3, Nufip1, Cbx5, Wdr6, Fbxl12, Spag9, Pramel29, Cbx1, Htatsf1, Traf1, Trim6, Ccnt1, Gm20815, Scimp, Spsb2,
Irak1bp1, Mavs, Myd88, Stra6l, Ppp2r2d, Anapc1, Hspa8, Rxrg, Nrxn1, Fcrl1, Patl2, Cep55, Fem1a, Ppp1r21, Ipp, Fbxl3, Ksr2, Crisp1, Sars1, Irs1, Trim11, Fscn3, Gm20873, Lztr1, Pex6,
Itsn1, Tgfbr2, Ndc80, Myoz3, Ldlr, Akap1, Cnksr2, Hells, Gosr2, Bnip3, Spsb3, Ppp4r2, Gpr179, Pard6a, Magi1, Fbxl19, Ap4e1, Hsp90aa1, Pramel7, Plaa, Septin4, Dok2, Samd14, Sh2d7, Asb16,
Spaca6, Pramel43, Fam81a, Lamtor5, mt-Tm, Baiap2l1, Socs6, Fbxo44, Pak4, Dok5, Dlgap2, Mphosph8, Sh3kbp1, Tpgs1, Homer1, Ppp1r3c, Zdhhc11, Mark4, Ldlrap1, Trim30c, Edc3, Pramel41, Vamp2, Tpx2, Bet1l,
Pcm1, Vps16, Prr3, Tulp3, Snx31, Csnk2b, Dcaf1, Strn3, Mir1983, Midn, Spin4, Klhdc2, Ifi27l2a, Iqsec2, Cep152, Pramel53, Sh3bgrl2, Pdhx, Ndc1, Alg14, Epb41l3, Wwc2, Usp15, Sufu, Nlrp6,
Apbb3, Mapk8ip2, Retreg3, Herpud1, Usp18, Alkbh5, Pramel33, Faap20, Plin1, Ncstn, Kbtbd6, Vbp1, Ap3m2, Rictor, Ctcf, Gga3, Erlec1, Kctd10, Sh2d4b, Gpr161, Sarm1, Septin1, Fbxo45, Morc4, Nmi,
Stx7, Frs3, Rc3h2, Nf2, Shisa5, Brca2, Alyref, Pramel19, Tardbp, Sh3rf1, Dtl, Disc1, mt-Ty, Nipsnap3b, Frey1, Becn1, Stx12, Men1, Jup, Zfp600, Gabarapl1, Chd5, Mnat1, Ythdf1, Grb2,
Golga5, Grip1, Cdc23, Nck2, Kbtbd7, Smdt1, Tchh, Sting1, Fam210b, Nostrin, Hax1, Myrip, Ing3, Crbn, Ilk, Rad52, Ptpn11, Epn1, Nefh, Ddx6, Brpf3, Alyref2, Sh2d4a, G3bp1, Pml,
Gm21719, Eloc, Vps41, Septin5, Edc4, Nup98, Ppp1r15b, Mad1l1, Klhl8, Adrm1b, Myoz1, Sgtb, Cbx3, Tut1, Fbxo46, Prdm16, Cep97, Ap2s1, Ykt6, Irs4, Rad17, Nipsnap1, Ttll12, Amfr, Snap23,
Alyreffm1, Akap5, Pramel28, Sorbs3, BC024139, Klhl6, Mbd3l1, Bmyc, Add1, mt-Tn, Gas2l2, Ahdc1, Vapa, Fadd, Zfp36l1, Pramel32, Peli2, Stx19, Kank1, Micall1, Ifi27l2b, Pramel22, Alyreffm3, Sorbs2, Ncbp1,
Zfyve27, Rev1, Trim17, Kbtbd12, Nck1, Pramel24, Synm, Ruvbl2, Gmeb1, mt-Tg, Sh3bgr, Btrc, mt-Ta, Cd19, Ranbp9, Paqr3, Fbxl8, Rptor, Sh2d1a, Cdc42se2, Lrrc58, Actr1a, Card10, Nlrp4e, Irgm1,
Uvssa, Piwil4, Nlrp1a, Sel1l, Stk38, Ywhae, Pramel38, Chd1, Psen1, Cbx8, Crisp2, Iscu, Eps15l1, Polk, Rbm33, Dlgap1, Ankrd13b, Amer1, Zw10, Akap13, Pex14, Fxr1, Cav2, Uhrf1, Elavl3,
Pdzd8, Pramel26, Klhl21, Rgs14, Nbn, Brd7, Zcwpw1, Cep57l1, Kctd12, Cd3e, Ccnf, Chd8, Sgf29, Wdr77, Yeats2, Ttc1, Stxbp2, Bcl3, Khdrbs1, Tank, Mrtfa, Ap1m1, Dnajb2, Dzip1, Hmga1,
Stx4a, Ap1g2, Klhl36, Optn, Septin12, Strip2, Lyrm4, Dok1, Bin1, Aim2, Abi2, mt-Tp, Septin14, Pramel21, Tab3, Ercc8, Hip1r, Surf6, Arrdc3, Atg14, Clnk, Pptc7, Ksr1, Ubl7, Use1,
Tradd, Rack1, Bbs4, Dctn2, Msl1, Klhl22
